# PMC7852281-TBSD A 1874532 SM2237.xlsx-IFN-γ-IRF1 IRF1

Organism: Homo sapiens
Source: Enrichr library Rummagene transcription factors
Set type: gene sets mined from supplementary tables of open-access papers
Resource: https://rummagene.com/

Genes (56):
- PML (PML nuclear body scaffold)
- B2M (beta-2-microglobulin)
- IRF9 (interferon regulatory factor 9)
- GBP3 (guanylate binding protein 3)
- OAS1 (2'-5'-oligoadenylate synthetase 1)
- TRIM68 (tripartite motif containing 68)
- OASL (2'-5'-oligoadenylate synthetase like)
- OAS2 (2'-5'-oligoadenylate synthetase 2)
- IRF3 (interferon regulatory factor 3)
- OAS3 (2'-5'-oligoadenylate synthetase 3)
- ICAM1 (intercellular adhesion molecule 1)
- IRF5 (interferon regulatory factor 5)
- MT1X (metallothionein 1X)
- JAK1 (Janus kinase 1)
- SP100 (SP100 nuclear body protein)
- CAMK2G (calcium/calmodulin dependent protein kinase II gamma)
- TRIM34 (tripartite motif containing 34)
- FCGR1BP (Fc gamma receptor Ib, pseudogene)
- NCAM1 (neural cell adhesion molecule 1)
- TRIM10 (tripartite motif containing 10)
- GBP5 (guanylate binding protein 5)
- GBP2 (guanylate binding protein 2)
- CAMK2A (calcium/calmodulin dependent protein kinase II alpha)
- HLA-DRB1 (major histocompatibility complex, class II, DR beta 1)
- IFNGR2 (interferon gamma receptor 2)
- JAK2 (Janus kinase 2)
- IRF7 (interferon regulatory factor 7)
- TRIM3 (tripartite motif containing 3)
- PTPN6 (protein tyrosine phosphatase non-receptor type 6)
- PRKCD (protein kinase C delta)
- PTPN1 (protein tyrosine phosphatase non-receptor type 1)
- GBP1 (guanylate binding protein 1)
- CAMK2B (calcium/calmodulin dependent protein kinase II beta)
- FCGR1A (Fc gamma receptor Ia)
- TRIM35 (tripartite motif containing 35)
- PTPN11 (protein tyrosine phosphatase non-receptor type 11)
- SOCS1 (suppressor of cytokine signaling 1)
- CAMK2D (calcium/calmodulin dependent protein kinase II delta)
- CD44 (CD44 molecule (IN blood group))
- TRIM2 (tripartite motif containing 2)
- IRF8 (interferon regulatory factor 8)
- TRIM21 (tripartite motif containing 21)
- TRIM14 (tripartite motif containing 14)
- HLA-DRB5 (major histocompatibility complex, class II, DR beta 5)
- HLA-DQA2 (major histocompatibility complex, class II, DQ alpha 2)
- HLA-DQA1 (major histocompatibility complex, class II, DQ alpha 1)
- MT2A (metallothionein 2A)
- TRIM6 (tripartite motif containing 6)
- IFNGR1 (interferon gamma receptor 1)
- HLA-DRB3 (major histocompatibility complex, class II, DR beta 3)
- PTAFR (platelet activating factor receptor)
- HLA-DRA (major histocompatibility complex, class II, DR alpha)
- TRIM62 (tripartite motif containing 62)
- VCAM1 (vascular cell adhesion molecule 1)
- SUMO1 (small ubiquitin like modifier 1)
- HLA-DRB4 (major histocompatibility complex, class II, DR beta 4)

Study: PMC7852281
